Organism: Danio rerio
Source: Gene Ontology annotations
Aspect: biological process
Evidence codes: IBA biological aspect of ancestor; ISS sequence or structural similarity

Genes annotated directly (4):
- prkaa1 (protein kinase, AMP-activated, alpha 1 catalytic subunit): involved in, IBA
- prkaa2 (protein kinase, AMP-activated, alpha 2 catalytic subunit): involved in, IBA
- si:ch211-250g4.3 (si:ch211-250g4.3): involved in, IBA
- aup1: involved in, ISS

GO term: protein localization to lipid droplet
A process in which a protein is transported to, or maintained in, a location on or within a lipid droplet.
Identifier: GO:1990044
Synonyms: protein localisation to adiposome; protein localisation to lipid body; protein localisation to lipid droplet; protein localisation to lipid particle; protein localization to adiposome; protein localization to lipid body
Parent terms: is a protein localization to organelle
